Chlamydomonas reinhardtii: curated Gene Ontology annotations (part 1 of 2)
Source: UniProt-GOA
Evidence codes: EXP inferred from experiment; IC inferred by curator; IDA direct assay; IEP expression pattern; IGI genetic interaction; IMP mutant phenotype; IPI physical interaction; ISM sequence model; ISO sequence orthology; ISS sequence or structural similarity; NAS non-traceable author statement; TAS traceable author statement

9+2 motile cilium (cellular component, GO:0097729)
- DRC4 (Dynein regulatory complex subunit 4): located in, IMP PMID:27472056

Golgi membrane (cellular component, GO:0000139)
- ARL3 (ADP-ribosylation factor-like protein 3): located in, ISS

R2TP complex (cellular component, GO:0097255)
- MOT48 (PIH1 N-terminal domain-containing protein): part of, IDA PMID:30428028

apical part of cell (cellular component, GO:0045177)
- IFT81 (Intraflagellar transport protein 81): located in, IDA PMID:12802074

axonemal central apparatus (cellular component, GO:1990716)
- CHLRE_01g029350v5 (Uncharacterized protein): located in, IDA PMID:22573824
- CFAP74 (Cilia- and flagella-associated protein 74): located in, IDA PMID:22573824
- CFAP54 (Cilia- and flagella-associated protein 54): located in, IDA PMID:22573824
- CFAP46 (Cilia- and flagella-associated protein 46): located in, IDA PMID:22573824
- CFAP221 (Cilia- and flagella-associated protein 221 homolog): located in, IDA PMID:22573824

axonemal central pair (cellular component, GO:0097540)
- CFAP20 (Cilia- and flagella-associated protein 20): located in, IDA PMID:24259666

axonemal central pair projection (cellular component, GO:1990718)
- CPC1 (Central pair complex 1): located in, IDA PMID:30415212; located in, IDA PMID:16030251
- CHLRE_12g513200v5 (phosphopyruvate hydratase): located in, IDA PMID:16030251
- HSP70 (Heat shock 70 kDa protein): located in, IDA PMID:16030251

axonemal doublet microtubule (cellular component, GO:0097545)
- CFAP20: located in, IDA PMID:24259666; located in, IDA PMID:24574454
- FAP73 (Cilia- and flagella-associated protein 73): located in, IDA PMID:23569216
- FAP100 (Cilia- and flagella-associated protein 100): located in, IDA PMID:23569216

axonemal dynein complex (cellular component, GO:0005858)
- PR46b (Dynein axonemal assembly factor 19 homolog): part of, IDA PMID:22581229

axonemal microtubule (cellular component, GO:0005879)
- CFAP20: located in, IDA PMID:24574454

axoneme (cellular component, GO:0005930)
- O04355 (Mr19,000 outer arm dynein light chain): located in, IDA PMID:17895364
- DRC5 (Dynein regulatory complex subunit 5): located in, IDA; located in, IDA PMID:23427265
- DRC7 (Dynein regulatory complex subunit 7): located in, IDA PMID:23427265
- CFAP91 (Cilia- and flagella-associated protein 91): located in, IDA PMID:17967944
- DRC1 (Dynein regulatory complex protein 1): located in, IDA PMID:29167384; located in, IDA PMID:23427265
- CFAP43 (Cilia- and flagella-associated protein 43): located in, ISS
- DRC8 (Dynein regulatory complex protein 8): located in, IDA PMID:23427265
- RIB43a (Flagellar protofilament ribbon protein): located in, IDA
- CHLRE_09g416550v5 (Cilia- and flagella-associated protein 58 central coiled coil domain-containing protein): located in, IDA
- CFAP74: located in, IDA PMID:20421426
- Q39580 (Dynein 8 kDa light chain, flagellar outer arm): located in, IDA PMID:12802074
- DHC10 (Dynein-1-beta heavy chain, flagellar inner arm I1 complex): located in, IDA PMID:12802074
- DRC4: located in, IDA PMID:23427265; located in, IMP PMID:27472056
- DRC11 (Dynein regulatory complex protein 11): located in, IDA PMID:23427265
- CFAP251 (Cilia- and flagella-associated protein 251): located in, IDA PMID:17967944
- Q8LKK4 (DM10 domain-containing protein): located in, IDA
- CFAP54: located in, IDA PMID:20421426
- SSNA1 (Microtubule nucleation factor SSNA1): located in, IDA PMID:12640030
- CFAP61 (Cilia- and flagella-associated protein 61): located in, IDA PMID:17967944
- CHLRE_12g558700v5 (Nucleoside diphosphate kinase): located in, IDA
- PR46b: located in, IDA PMID:22581229
- CFAP52 (Cilia- and flagella-associated protein 52): located in, IDA
- CFAP46: located in, IDA PMID:20421426
- DRC9 (Dynein regulatory complex protein 9): located in, IDA PMID:23427265
- DRC3 (Dynein regulatory complex subunit 3): located in, IDA; located in, IDA PMID:23427265
- DRC2 (Dynein regulatory complex subunit 2): located in, IDA PMID:29167384; located in, IDA PMID:23427265
- CFAP44 (Cilia- and flagella-associated protein 44): located in, ISS
- CFAP58 (Cilia- and flagella-associated protein 58): located in, IDA
- RSP9 (Radial spoke head protein 9 homolog): located in, IC PMID:19200523
- DRC6 (Dynein regulatory complex subunit 6): located in, IDA PMID:23427265
- CFAP221: located in, IDA PMID:20421426
- CFAP70 (Cilia- and flagella-associated protein 70): located in, IDA PMID:30158508
- DRC10 (Dynein regulatory complex protein 10): located in, IDA PMID:23427265

cell body (cellular component, GO:0044297)
- ODA7 (Leucine-rich repeat-containing protein ODA7): located in, IDA PMID:19944405

cell projection membrane (cellular component, GO:0031253)
- HAP2 (Hapless 2): located in, IDA PMID:25655701

centriole (cellular component, GO:0005814)
- BLD10 (Basal body protein 10): located in, IDA PMID:15173189

chloroplast (cellular component, GO:0009507)
- ppa1 (Soluble inorganic pyrophosphatase 1, chloroplastic): located in, IDA PMID:16313235
- PGPP1 (Phosphatidylglycerophosphate phosphatase 1, chloroplastic): located in, ISS
- MOC1 (Holliday junction resolvase MOC1, chloroplastic): located in, IDA PMID:28495749
- GAPA (Glyceraldehyde-3-phosphate dehydrogenase A, chloroplastic): located in, IDA PMID:12846565
- CP12 (Calvin cycle protein CP12, chloroplastic): located in, ISS; located in, IDA PMID:12846565
- PETs (Polyprotein of EF-Ts, chloroplastic): located in, IDA PMID:15548736; located in, IDA PMID:12417713
- PRKA (Phosphoribulokinase, chloroplastic): located in, IDA PMID:12846565
- CHLREDRAFT_32523 (Acyl-lipid (7-3)-desaturase, chloroplastic): located in, IDA PMID:22562471

chloroplast ribosome (cellular component, GO:0043253)
- PETs: located in, IDA PMID:15548736; located in, IDA PMID:12417713

chloroplast stroma (cellular component, GO:0009570)
- BSD2 (Protein BUNDLE SHEATH DEFECTIVE 2, chloroplastic): located in, IDA PMID:25124725

chloroplast thylakoid membrane (cellular component, GO:0009535)
- PETO (Cytochrome b6-f complex subunit petO, chloroplastic): located in, IDA PMID:10748028

ciliary basal body (cellular component, GO:0036064)
- BLD10: located in, IDA PMID:15173189
- D1BLIC (Cytoplasmic dynein 2 light intermediate chain 1): colocalizes with, IDA PMID:12802074
- IFT57 (Intraflagellar transport protein 57): located in, ISS
- VFL3 (Variable flagella 3): located in, IDA PMID:32375023
- CFAP20: located in, IDA PMID:24259666; located in, IDA PMID:24574454
- DHC1B (Cytoplasmic dynein 2 heavy chain 1): colocalizes with, IDA PMID:12802074
- IFT172 (Intraflagellar transport protein 172): located in, IDA PMID:17312020
- IFT46 (Intraflagellar transport protein 46): colocalizes with, IDA PMID:20435895
- FLA10 (Kinesin-like protein FLA10): located in, IDA PMID:18852297
- DAW1 (Dynein assembly factor with WD repeat domains 1): located in, IDA PMID:18852297
- SSNA1: located in, IDA PMID:12640030
- CFAP52: located in, IDA

ciliary base (cellular component, GO:0097546)
- IFT46: located in, IDA PMID:17312020

ciliary membrane (cellular component, GO:0060170)
- IFT46: located in, IDA PMID:17312020

ciliary plasm (cellular component, GO:0097014)
- DHC1B: located in, IDA PMID:17895364
- FLA10: located in, IDA PMID:17895364
- Q39580: located in, IDA PMID:17895364
- IFT139 (Intraflagellar transport protein 139): located in, IDA PMID:17895364
- CHLRE_02g110950v5 (Uncharacterized protein): located in, IDA PMID:17895364

ciliary pro-basal body (cellular component, GO:0120280)
- BLD10: located in, IDA PMID:15173189

cilium (cellular component, GO:0005929)
- RIB43a: located in, IDA PMID:17227795
- FLA10: located in, IDA PMID:18852297
- DAW1: located in, IDA PMID:18852297
- CHLRE_12g558700v5: located in, ISO PMID:21354216
- CFAP70: located in, IDA PMID:15998802

cytochrome b6f complex (cellular component, GO:0009512)
- PETO: part of, IDA PMID:10748028

cytoplasm (cellular component, GO:0005737)
- DRC5: located in, IDA
- CFAP65 (Cilia- and flagella-associated protein 65): located in, ISS
- ARL3: located in, ISS
- RPL11 (Large ribosomal subunit protein uL5): located in, ISS
- CFAP300 (Cilia- and flagella-associated protein 300): located in, IDA PMID:29727692
- DHC1B: located in, EXP PMID:9971742; located in, EXP PMID:12802074
- DAB1 (Dynein axonemal assembly factor 3 homolog): located in, IDA PMID:22387996
- ODA7: located in, IDA PMID:19944405
- CHLRE_09g416550v5: located in, IDA
- DAW1: located in, IDA PMID:18852297
- CFAP52: located in, ISS
- DRC3: located in, IDA
- CFAP58: located in, IDA
- CFAP221: located in, ISS

cytoplasmic dynein complex (cellular component, GO:0005868)
- D1BLIC: part of, IDA PMID:12802074
- DHC1B: part of, IDA PMID:12802074

cytoplasmic microtubule (cellular component, GO:0005881)
- SSNA1: located in, IDA PMID:12640030

cytoplasmic vesicle (cellular component, GO:0031410)
- HAP2: located in, IDA PMID:25655701

cytoplasmic vesicle membrane (cellular component, GO:0030659)
- HAP2: located in, EXP PMID:25655701

cytosol (cellular component, GO:0005829)
- ARSA2 (ATPase ARSA2): located in, IDA PMID:28382961
- ARSA1 (ATPase ARSA1): located in, IDA PMID:28382961

dynein axonemal particle (cellular component, GO:0120293)
- dnaaf10 (Dynein axonemal assembly factor 10): located in, IDA PMID:30428028

dynein complex (cellular component, GO:0030286)
- D1BLIC: part of, IDA PMID:17895364
- DHC1B: part of, IDA PMID:17895364
- Q39580: part of, IDA PMID:17895364
- CHLRE_02g110950v5: part of, IDA PMID:17895364

endoplasmic reticulum lumen (cellular component, GO:0005788)
- ZYS3 (Zygote-specific protein 3): located in, IDA PMID:10069826

inner dynein arm (cellular component, GO:0036156)
- CHLRE_16g674515v5 (Uncharacterized protein): part of, IDA PMID:9843574; part of, IMP PMID:9843574
- P53498 (Actin): part of, IDA PMID:7579628
- DHC10: part of, IDA PMID:10888669; part of, IMP PMID:2137128; part of, IMP PMID:10888669
- IC97 (IC97/Casc1 N-terminal domain-containing protein): part of, IDA PMID:19420136
- IDA4 (28 kDa inner dynein arm light chain, axonemal): part of, IDA PMID:7579628
- DHC1 (Dynein-1-alpha heavy chain, flagellar inner arm I1 complex): part of, IDA PMID:10888669; part of, IMP PMID:9247642; part of, IMP PMID:2137128
- DHC9 (Dynein axonemal heavy chain 7): part of, IDA PMID:16236707; part of, IMP PMID:16236707
- P05434 (Caltractin): part of, IDA PMID:7579628

intraciliary transport particle (cellular component, GO:0030990)
- D1BLIC: part of, IDA PMID:17895364; part of, IDA PMID:12802074
- DHC1B: part of, IDA PMID:12802074; part of, IDA PMID:17895364
- CHLRE_02g110950v5: part of, IDA PMID:17895364

intraciliary transport particle A (cellular component, GO:0030991)
- IFT139: part of, TAS PMID:17895364

intraciliary transport particle B (cellular component, GO:0030992)
- IFT25 (Intraflagellar transport protein 25): part of, IDA PMID:23990561
- IFT27 (Intraflagellar transport protein 27): part of, IDA PMID:23990561; part of, IDA PMID:20435895
- IFT74 (Intraflagellar transport protein 74): part of, IDA PMID:23990561; part of, IDA PMID:20435895
- IFT81: part of, IDA PMID:23990561; part of, IDA PMID:12802074; part of, IDA PMID:17895364
- IFT172: part of, IDA PMID:17895364
- IFT46: part of, IDA PMID:23990561; part of, TAS PMID:20435895; part of, IC PMID:20435895
- DYF13 (Intraflagellar transport protein 56): part of, IDA PMID:24596149
- CHLRE_11g467739v5 (TRAF3-interacting protein 1): part of, IPI with GeneDB:Tb927.3.3000 PMID:20923419
- Q946G4 (Osm-6-like protein): part of, IDA PMID:23990561; part of, IDA PMID:20435895
- IFT88 (Intraflagellar transport particle protein IFT88): part of, IDA PMID:20435895

membrane (cellular component, GO:0016020)
- PHOT (Phototropin): located in, EXP PMID:12121468

microtubule associated complex (cellular component, GO:0005875)
- CFAP20: part of, IDA PMID:24574454

mitochondrial inner membrane (cellular component, GO:0005743)
- CHLRE_13g604700v5 (Cardiolipin synthase (CMP-forming)): located in, ISS
- COX1 (Cytochrome c oxidase subunit 1): located in, ISS
- MT-CYB (Cytochrome b): located in, ISS
- ABT (ADP/ATP translocase): located in, ISS

mitochondrial matrix (cellular component, GO:0005759)
- EFTS (Elongation factor Ts, mitochondrial): located in, ISS

mitochondrion (cellular component, GO:0005739)
- GPX (Glutathione peroxidase 1, mitochondrial): located in, NAS PMID:11973339
- ppa2 (Soluble inorganic pyrophosphatase 2): located in, IDA PMID:16313235

molybdopterin synthase complex (cellular component, GO:1990140)
- CHLREDRAFT_109356 (Molybdopterin synthase sulfur carrier subunit): part of, ISS

motile cilium (cellular component, GO:0031514)
- CFAP65: located in, IDA PMID:15998802
- DRC7: located in, IDA PMID:21289096
- CHLRE_16g688450v5 (Uncharacterized protein): located in, IMP PMID:24094744
- D1BLIC: located in, IDA PMID:16527740
- CFAP91: located in, IDA PMID:17967944
- ODA6 (Dynein, 70 kDa intermediate chain, flagellar outer arm): located in, IDA PMID:16527740
- CFAP300: located in, IDA PMID:29727692
- IFT27: located in, IDA PMID:20435895
- VFL3: located in, IMP PMID:32375023
- CFAP20: located in, IDA PMID:24259666
- DHC1B: located in, IDA PMID:16527740
- FAP73: located in, IDA PMID:23569216
- IFT74: located in, IDA PMID:16527740; located in, IDA PMID:20435895
- IFT81: located in, IDA PMID:12802074; located in, IDA PMID:20435895
- IFT172: located in, IDA PMID:17312020
- IFT46: located in, IDA PMID:17312020; located in, IDA PMID:16527740; located in, IDA PMID:20435895
- KAP (Kinesin associated protein): located in, IDA PMID:16527740
- FLA10: located in, IDA PMID:16527740
- DYF13: located in, IDA PMID:24596149
- IFT139: located in, IDA PMID:16527740
- CFAP251: located in, IDA PMID:17967944
- FAP100: located in, IDA PMID:23569216
- Q946G4: located in, IDA PMID:20435895
- CFAP61: located in, IDA PMID:17967944
- IFT88: located in, IDA PMID:20435895

nuclear speck (cellular component, GO:0016607)
- CFAP44: located in, IDA PMID:20592024

nucleus (cellular component, GO:0005634)
- ARL3: located in, ISS
- RPL11: located in, ISS
- PRMT1 (Protein arginine N-methyltransferase 1): located in, EXP PMID:24152136

outer dynein arm (cellular component, GO:0036157)
- LC1 (Dynein axonemal light chain 1): part of, IDA PMID:15845866
- LC7 (Dynein light chain roadblock): part of, IDA PMID:10402468; part of, IGI with UniProtKB:Q39578 PMID:10402468
- ODA1 (Outer dynein arm protein 1): part of, IDA PMID:11907279
- PR46b: part of, IDA PMID:22581229
- CFAP70: part of, IMP PMID:30158508

plasma membrane (cellular component, GO:0005886)
- SLT1 (Sodium/sulfate cotransporter 1): located in, IDA PMID:20498339
- SLT2 (Sodium/sulfate cotransporter 2): located in, IDA PMID:20498339
- SULTR2 (Proton/sulfate cotransporter 2): located in, IDA PMID:20498339
- HAP2: located in, IDA PMID:25655701; located in, EXP PMID:28235200; located in, EXP PMID:20335357

protein folding chaperone complex (cellular component, GO:0101031)
- BSD2: part of, IDA PMID:25124725

protein-containing complex (cellular component, GO:0032991)
- CP12: part of, ISS

radial spoke (cellular component, GO:0001534)
- RSP3 (Flagellar radial spoke protein 3): part of, IDA PMID:24574454
- RSP4 (Flagellar radial spoke protein 4): part of, IDA PMID:1508197

radial spoke head (cellular component, GO:0001535)
- RSP6 (Flagellar radial spoke protein 6): part of, TAS PMID:11237735
- RSP4: located in, TAS PMID:11237735

radial spoke stalk (cellular component, GO:0001536)
- CFAP91: colocalizes with, IDA PMID:17967944
- CFAP251: colocalizes with, IDA PMID:17967944
- CFAP61: colocalizes with, IDA PMID:17967944

thylakoid (cellular component, GO:0009579)
- REP27 (Photosystem-II repair protein): part of, IDA PMID:19574473
- ycf3 (Photosystem I assembly protein Ycf3): located in, IDA PMID:11752384

thylakoid light-harvesting complex (cellular component, GO:0009503)
- Lhcb4 (Chlorophyll a-b binding protein CP29): part of, IDA PMID:15094049

thylakoid membrane (cellular component, GO:0042651)
- LHCSR1 (Light-harvesting complex stress-related protein 1, chloroplastic): located in, IDA PMID:10794530

transporter complex (cellular component, GO:1990351)
- NRT2.2 (Nitrate transporter 2.2): part of, IMP PMID:8567664
- NRT2.1 (Nitrate transporter 2.1): part of, IMP PMID:8567664

1-acylglycerol-3-phosphate O-acyltransferase activity (molecular function, GO:0003841)
- CHLREDRAFT_174358 (1-acyl-sn-glycerol-3-phosphate acyltransferase CHLREDRAFT_174358): enables, ISS

5'-3' RNA polymerase activity (molecular function, GO:0034062)
- rpoC1A (DNA-directed RNA polymerase subunit beta' N-terminal section): enables, ISS
- rpoC1B (DNA-directed RNA polymerase subunit beta' C-terminal section): enables, ISS

ATP binding (molecular function, GO:0005524)
- DHC9: enables, IDA PMID:12610617
- CHLRE_12g558700v5: enables, ISM

ATP hydrolysis activity (molecular function, GO:0016887)
- P53498: enables, ISS

ATP:ADP antiporter activity (molecular function, GO:0005471)
- ABT: enables, ISS

GTPase activity (molecular function, GO:0003924)
- TUBA2 (Tubulin alpha-2 chain): enables, ISS
- TUBA1 (Tubulin alpha-1 chain): enables, ISS
- ARF1 (ADP-ribosylation factor 1): enables, ISS

L-lactate oxidase activity (molecular function, GO:0120572)
- CHLREDRAFT_127775 (L-lactate oxidase): enables, EXP PMID:21828292

UDPsulfoquinovose synthase activity (molecular function, GO:0046507)
- SQD1 (NAD-dependent epimerase/dehydratase domain-containing protein): enables, IGI with UniProtKB:Q54734 PMID:15029954

acyl-lipid omega-(9-4) desaturase activity (molecular function, GO:0102431)
- DES (Acyl-lipid omega-13 desaturase): enables, IDA PMID:16267098

allantoicase activity (molecular function, GO:0004037)
- EZY3 (Allantoicase): enables, IDA PMID:10860551

alpha-tubulin binding (molecular function, GO:0043014)
- IC97: enables, IDA PMID:19420136

beta-tubulin binding (molecular function, GO:0048487)
- IFT74: enables, IDA PMID:23990561
- IC97: enables, IDA PMID:19420136

blue light photoreceptor activity (molecular function, GO:0009882)
- PHOT: enables, IDA PMID:15695460; enables, IDA PMID:24285544

calmodulin binding (molecular function, GO:0005516)
- CFAP221: enables, IDA PMID:20421426

cardiolipin synthase (CMP-forming) activity (molecular function, GO:0043337)
- CHLRE_13g604700v5: enables, IDA PMID:26793177

copper ion binding (molecular function, GO:0005507)
- CP12: enables, IDA PMID:16259044

cytochrome-c oxidase activity (molecular function, GO:0004129)
- COX1: enables, ISS

cytoskeletal motor activity (molecular function, GO:0003774)
- DHC1B: enables, TAS PMID:12802074

dynein complex binding (molecular function, GO:0070840)
- FAP73: enables, IDA PMID:23569216
- FAP100: enables, IDA PMID:23569216

dynein heavy chain binding (molecular function, GO:0045504)
- IDA4: enables, IPI with UniProtKB:Q4AC22 PMID:7579689; enables, IPI with UniProtKB:Q9SMH5 PMID:7579689

dynein light chain binding (molecular function, GO:0045503)
- DHC1B: enables, IPI with UniProtKB:Q39604 PMID:7579689
- DHC9: enables, IPI with UniProtKB:Q39604 PMID:7579689

enzyme binding (molecular function, GO:0019899)
- CP12: enables, IPI with UniProtKB:P50362 PMID:12846565
- PRKA: enables, IPI with UniProtKB:P50362 PMID:12846565

glutathione peroxidase activity (molecular function, GO:0004602)
- GPX5 (Glutathione peroxidase-like peroxiredoxin GPX5): enables, IDA PMID:29124185; enables, IMP PMID:29124185
- GPX: enables, IDA PMID:11973339

histone H3K9 monomethyltransferase activity (molecular function, GO:0140948)
- SUVH3 (Histone-lysine N-methyltransferase, H3 lysine-9 specific SUVH3): enables, EXP PMID:17251191

identical protein binding (molecular function, GO:0042802)
- BLD10: enables, IDA PMID:27477386
- GAPA: enables, IDA PMID:12846565
- P05725 (DNA endonuclease I-CreI): enables, IPI with UniProtKB:P05725 PMID:18987743
- O64980 (Dynein light chain Tctex1): enables, IPI with UniProtKB:O64980 PMID:11278908
- CrSAS-6 (Centriole protein): enables, IPI with UniProtKB:A9CQL4 PMID:21277013; enables, IPI with UniProtKB:A9CQL4 PMID:26999736

inorganic diphosphate phosphatase activity (molecular function, GO:0004427)
- ppa1: enables, IDA PMID:16313235
- ppa2: enables, IDA PMID:16313235

iron ion binding (molecular function, GO:0005506)
- CMD1 (5-methylcytosine-modifying enzyme 1): enables, IDA PMID:31043749

iron-sulfur cluster binding (molecular function, GO:0051536)
- PETF (Ferredoxin, chloroplastic): enables, IDA PMID:31040179

kinase binding (molecular function, GO:0019900)
- GAPA: enables, IPI with UniProtKB:P19824 PMID:12846565

lipid binding (molecular function, GO:0008289)
- HAP2: enables, IDA PMID:28235200

mRNA binding (molecular function, GO:0003729)
- PETs: enables, IDA PMID:15548736

methionine adenosyltransferase activity (molecular function, GO:0004478)
- METM (S-adenosylmethionine synthase): enables, ISS

methylcytosine to 5-glyceryl-methylcytosine dioxygenase activity (molecular function, GO:0120204)
- CMD1: enables, IDA PMID:31043749; enables, EXP PMID:33531488

microtubule binding (molecular function, GO:0008017)
- BLD10: enables, IDA PMID:27477386
- VFL3: enables, IMP PMID:32375023
- DHC10: enables, IDA PMID:1828714
- DHC1: enables, IDA PMID:1828714

microtubule motor activity (molecular function, GO:0003777)
- DHC10: enables, IDA PMID:1828714
- DHC1: enables, IDA PMID:1828714

molybdate ion transmembrane transporter activity (molecular function, GO:0015098)
- MOT1 (Molybdate transporter 1): enables, IDA PMID:18077439
- H2ESC0 (Solute carrier family 61 member 1): enables, IDA PMID:21464289

nickel cation binding (molecular function, GO:0016151)
- CP12: enables, IDA PMID:16259044
